Organism: Mus musculus
Source: miEAA, GO Annotations indirect mature

microRNAs (3):
- mmu-miR-1192
- mmu-miR-692
- mmu-miR-495-3p

microRNA set: reflex (GO:0060004)
